Organism: Homo sapiens
Source: Harmonizome dataset GO Biological Process Annotations 2025
Set type: biological process
Association: gene-biological process associations from curated gene annotations
Measurement: association by literature curation

Genes (17):
RNFT1, ATXN3L, BCAP31, UBQLN1, SGTA, USP13, STUB1, TMX1, BAG6, CAV1, XBP1, TMEM259, UBQLN2, HERPUD1, NFE2L2, ATXN3, RNF185

Gene set: positive regulation of ERAD pathway
Link: http://amigo.geneontology.org/amigo/term/GO:1904294
